Organism: Canis lupus familiaris
Source: Gene Ontology annotations
Aspect: molecular function
Evidence codes: IBA biological aspect of ancestor; IEA electronic annotation

Genes annotated directly (2):
- TK2: enables, IEA; IBA
- TK1: enables, IEA; IBA

GO term: thymidine kinase activity
Catalysis of the reaction: ATP + thymidine = ADP + thymidine 5'-phosphate.
Identifier: GO:0004797
Parent terms: is a deoxynucleoside kinase activity
